# band heterotopia of brain

Organism: Homo sapiens
Source: GenCC gene-disease validity submissions

Genes (1):
- EML1 (EMAP like 1): moderate (autosomal recessive, Ambry Genetics); definitive (autosomal recessive, ClinGen) PMID:24859200 PMID:28556411; strong (autosomal recessive, Genomics England PanelApp); strong (autosomal recessive, Labcorp Genetics (formerly Invitae)) PMID:24859200 PMID:28556411; 1 more

Identifier: MONDO:0010873
